Organism: Homo sapiens
Source: Harmonizome dataset HMDB Metabolites of Enzymes
Set type: metabolite
Association: protein-metabolite associations by manual literature curation
Measurement: association by literature curation

Genes (77):
PNPLA6, LPCAT3, PLA2G10, ATP10A, PLD4, PLA2G4D, ATP8B2, ATP11C, PCTP, PLA2G3, PLA2G2C, CHKA, PLD2, PLA2G2F, ATP10B, PLSCR3, PLA2G4C, LYPLA2, PLA2G4B, ATP9A, SGMS2, PLA2G4A, ABCB4, PLD3, CEPT1,
PEBP1, ATP8B4, PLCD3, PLA2G4E, PLA2G2D, LPCAT1, ATP10D, LCAT, ATP11B, ARFGAP1, PLA2G6, PLD6, ATP8B3, PLD1, CLC, PCYT1B, PLSCR4, BDH1, APOA5, MOGAT2, PITPNA, PLA2G2E, PLA2G12A, ATP8B1, ATP11A,
ATP8A2, PLSCR1, PLA2G2A, PLA2G5, PEBP4, PLB1, PITPNB, PLA2G15, PLSCR5, LRAT, PCYT1A, PEMT, PTDSS1, PLA2G4F, PLSCR2, PLA2G12B, PITPNM3, CHPT1, ATP8A1, PLA2G1B, SGMS1, LYPLA1, PITPNM2, PITPNM1, SCGB1A1,
PLTP, LPCAT2

Set: PC(14:0/22:5(4Z,7Z,10Z,13Z,16Z))
Link: http://www.hmdb.ca/metabolites/HMDB07890
